Disease: mirror movements 1
Species: Mus musculus
Database: Alliance of Genome Resources disease annotations
Description: A congenital mirror movement disorder characterized by mirror movements and/or agenesis of the corpus callosum that has material basis in heterozygous mutation in the DCC gene on chromosome 18q21, with incomplete penetrance.
Identifier: DOID:0070636
Synonyms: BIMANUAL SYNERGIA; congenital mirror movements; DEVELOPMENTAL SPLIT BRAIN SYNDROME; MIRROR MOVEMENTS 1 AND/OR AGENESIS OF THE CORPUS CALLOSUM; MRMV1
Parent terms: is a autosomal dominant disease; is a congenital mirror movement disorder; is a Dyskinesias
Evidence codes: IEA electronic annotation

Associated genes (1):
- Dcc (DCC netrin 1 receptor): implicated via orthology, IEA based on DCC (Hsa)
